Organism: Homo sapiens
Source: miEAA, miRTarBase mature

microRNAs (51):
- hsa-miR-1238-3p
- hsa-miR-1292-3p
- hsa-miR-1306-5p
- hsa-miR-130b-5p
- hsa-miR-146a-3p
- hsa-miR-196a-3p
- hsa-miR-2117
- hsa-miR-29a-3p
- hsa-miR-29b-3p
- hsa-miR-29c-3p
- hsa-miR-301a-5p
- hsa-miR-301b-5p
- hsa-miR-3183
- hsa-miR-3191-5p
- hsa-miR-331-3p
- hsa-miR-3921
- hsa-miR-3925-3p
- hsa-miR-3940-3p
- hsa-miR-4252
- hsa-miR-4509
- hsa-miR-4653-5p
- hsa-miR-4712-5p
- hsa-miR-4723-3p
- hsa-miR-4744
- hsa-miR-4753-3p
- hsa-miR-4768-5p
- hsa-miR-4793-3p
- hsa-miR-508-5p
- hsa-miR-5584-3p
- hsa-miR-5682
- hsa-miR-627-3p
- hsa-miR-6512-3p
- hsa-miR-670-3p
- hsa-miR-6720-5p
- hsa-miR-6769b-3p
- hsa-miR-6795-3p
- hsa-miR-6809-3p
- hsa-miR-6817-3p
- hsa-miR-6826-3p
- hsa-miR-6833-3p
- hsa-miR-6844
- hsa-miR-6845-3p
- hsa-miR-6849-3p
- hsa-miR-6871-3p
- hsa-miR-6873-3p
- hsa-miR-6887-3p
- hsa-miR-6892-3p
- hsa-miR-7110-3p
- hsa-miR-766-3p
- hsa-miR-770-5p
- hsa-miR-7703

microRNA set: ZNF286A
